# Fusion Of Vertebral Arches MP:0004613

Organism: Mus musculus
Source: Enrichr library MGI Mammalian Phenotype Level 4 2024
Set type: genes associated with a phenotype
Resource: http://www.informatics.jax.org/

Genes (56):
Adamts3, Aff3, Arpc1b, Brd2, Capza2, Cbx5, Cdx1, Cert1, Chtop, Cirsr, Cog6, Col4a2, Crim1, Dnase1l2, Fgf20, Fgf9, Fut8, Gli3, Hes7, Kat14, Lrig1, Mesp2, Mybphl, Myf5, Myo9a,
Npat, Nsun2, Pals2, Pdzk1, Polb, Prrc2b, Psph, Rala, Rara, Rarb, Rarg, Rlim, Rpgrip1l, Rundc1, Setd5, Sh3pxd2a, Slc20a2, Slc25a4, Spred1, Ssr2, T, Tbx6, Tcf7l2, Tent5c, Trim45,
Tshz1, Ube2g1, Vangl2, Wac, Wdr37, Zic2
